Organism: Homo sapiens
Source: TransmiR v3, literature

Activated microRNAs (12):
- hsa-mir-20a: PMID 26472816
- hsa-mir-17: PMID 26472816
- hsa-mir-144: PMID 26030000
- hsa-mir-181a: HCT8/LoVo, ChIP, Luciferase reporter assay; PMID 35041299
- hsa-mir-34a: PMID 26667302
- hsa-mir-19a: PMID 26472816
- hsa-mir-31: colorectal cancer cells, ChIP, Luciferase reporter assay; PMID 37547727, 26747707
- hsa-mir-210: PMID 25341039
- hsa-mir-18a: PMID 26472816
- hsa-mir-19b-1: PMID 26472816
- hsa-mir-92a-1: PMID 26472816
- hsa-mir-320a: HeLa, ChIP, Luciferase reporter assay; PMID 30066913

Repressed microRNAs (2):
- hsa-mir-134: U2OS;HEK-293T, ChIP; PMID 33621196
- hsa-mir-200b: PMID 24072701

Transcription factor: ELK1 (ETS transcription factor ELK1)
